# maturation of 5S rRNA

Organism: Schizosaccharomyces pombe
Source: Gene Ontology annotations
Aspect: biological process
Evidence codes: IBA biological aspect of ancestor

Any process involved in the maturation of a precursor 5S ribosomal RNA (rRNA) molecule into a mature 5S rRNA molecule.

Genes annotated directly (1):
- snu66 (U4/U5/U6 small nuclear ribonucleoprotein complex subunit Snu66): involved in, IBA

Identifier: GO:0000481
Parent terms: is a rRNA processing
